ZBED3 (zinc finger BED-type containing 3)
Homo sapiens, ChEA3 tissue library, circulatory

Content: genes co-expressed with the factor in samples of this tissue

Co-expressed genes (300):
ELK3 PIK3C2B TSPAN18 PBX2 SELENON GATA3 MANSC1 ZNF362 CYYR1 NR2F2 EPAS1 GPR146 WWTR1 LDLRAD3 KCTD12 MARCKSL1 ACE RNF44 GDPD5 FAM78A RAMP2 FLI1 BRD3 ZNF467 EMCN
GDF3 SOX13 BGN CMIP VWFP1 BCAM C1orf226 RNASE1 HIP1 EIF4BP7 ALDH1A2 SERPINH1P1 MDK RP11-183G22.1 AR FBXL7 MBD6 TLE3 RALGAPA2 NHSL2 SLCO2A1 DLL1 LDB2 NPR1 PRICKLE1
NFATC1 ARHGAP17 RFK CPNE5 WASF2 RHOJ MYRIP ADAMTS7P1 MAPRE2 HAPLN3 INO80B-WBP1 DMTN CEP68 MEX3A VGLL4 TSHZ1 USP51 PLAGL2 PHACTR4 HOXA7 PHC1 EBF4 PROSER1 SEMA6C CIC
PRCP ANKHD1-EIF4EBP3 AQP5 B4GALT5 LRRC4 ADGRA2 MTMR10 AQP1 NYNRIN REC8 ACKR4 EEF1A1P24 DAB2IP TMCC3 EEF1A1P22 EFCC1 ZNF423 SOX4 ADCY4 RPL5P9 MLXIP PCBP2 RPL29P3 WDR45BP1 FIGNL2
RP11-745A24.2 SLC30A3 NID1 RPL13P12 SNX19P2 UBE2R2 EEF1A1P13 CPLX1 MAML1 MMP15 RPS15AP5 MYO5C GJA4 BRD4 ATF7 PLTP ADGRL1 VWF ADAMTS18 MVB12B ATN1 RP11-435I10.4 FAM222B SOX18 RPS4XP22
C17orf58 PROCR RTN4RL1 DEGS2 MIMS3P MTMR9LP GS1-184P14.2 ARAP3 RUNX1T1 APLNR RP11-7D5.2 RP11-553P9.1 LINGO1 JCAD AIF1L RPSAP45 HOXA10 SF3A2 SNX19P3 HS6ST1P1 C1QTNF5 TTYH3 HOXA10-HOXA9 EEF1A1P12 PTMS
MLLT6 NXN PRR12 NFIC TRAF7 GATA2 PLVAP RP11-219G10.1 EEF1A1P33 RP11-439L8.2 GRIK5 EEF1A1P29 MAP3K11 HOXA11 EEF1A1P9 ZNF711 FTH1P7 PDLIM1 CADM4 CPXM1 TMC7 BMP4 CAVIN2 RP11-475C16.1 DYRK1B
HNRNPA1P34 ERG RPL10P1 DACH1 POTEF CTTNBP2NL LAP3P2 SKAP2 WDTC1 PIK3R3 TRIM5 BMF CNN2P4 MON1B ZNF664 ANGEL1 RPL36A-HNRNPH2 CTD-2576F9.1 HNRNPA1P12 THSD1 GASK1B LPCAT2 AC016894.1 RPL29P12 TGM2
SLC35E2B RP11-159H3.1 RP11-286H14.4 WWC3 RPSAP55 WASF1 TAF1C ANP32A DCAF7 RPL5P18 RP5-1057J7.1 TCN2 AC009336.19 CALCRL CYP4X1 TSPAN5 RPL9P7 MKNK2 CD34 RPL17P26 CASKIN2 SLC67A1-AS HOXA9 ASS1P11 RP11-680G24.4
ULK1 JAG2 FGD1 JPH3 AC016712.2 NREP AP000281.1 RP11-9L18.2 HNRNPUL1 EEF1A1P19 RFX7 FCGRT RPL7P26 RPL29P7 NRROS ASH2L EIF3LP3 SUOX C20orf96 NKAIN2 RP11-564A8.4 NOP53 RAB14 TIE1 RP11-144C15.2
CDH24 HOXD4 HOXA5 MLLT1 CASP2 PIP5K1C ATXN2L PDE4DIPP4 FOXC2 GGA3 GAL3ST3 RPL3P2 TLE1P1 CTC-260F20.3 MAML3 RPL28 MAN1C1 RASSF9 EEF1A1P4 RPL5P29 NHSL3 RP11-296A18.5 CLEC14A STK24P1 EEF1A1P38
HOXA4 ERF CCDC88C STOM RPL5P27 FOXO1 MATCAP1 ACTN4P1 RP11-24H1.1 PDE9A EIF3CL CCM2L SHE ZMYM3 ZCCHC3 RP11-10D7.5 PHF2 ZNF618 RPS10P28 DYNC1I1 RPS2P48 NRP2 CMBL PCDHGB7 TNFSF10
